Organism: Drosophila melanogaster
Source: FlyBase phenotype annotations (phenotypic class, or the anatomical structure affected)

Genes whose perturbation gives this phenotype (3):
- Gr32a (Gustatory receptor 32a): Gr32a<KO> PMID:29133786
- Gr59c (Gustatory receptor 59c): Gr59c<Δ> PMID:26880560; Gr59c<1> PMID:29133786
- TrpA1 (Transient receptor potential cation channel A1): TrpA1<ins> PMID:22139422

Further genes annotated to more specific terms (1):
- OtopLa (Otopetrin-like a)

Phenotype: intermediate labellar taste bristle
Labellar bristle that is approximately 25 micrometers long (Shanbhag et al., 2001). These taste bristles house the sensory dendrites of 2 gustatory receptor neurons (Shanbhag et al., 2001), one sensitive to sugars and low concentrations of salt and the other to bitter and high salt concentrations (Hiroi et al., 2004; Jaeger et al., 2018), and one mechanosensory neuron (Shanbhag et al., 2001).
Identifier: FBbt:00007412
Synonyms: I-type sensillum; iTB
Parent terms: is a bitter-sensitive labellar taste bristle; part of labellar cap
Child terms with annotated genes: intermediate labellar taste bristle I-b (1)
